MP:0003458 decreased circulating ketone body level
Mus musculus, Enrichr library MGI Mammalian Phenotype 2017

Set type: genes associated with a phenotype

Genes (10):
Fgf21, Agrp, Mgll, Pck1, Hadh, Cidec, Bcat2, Sox17, Slc27a5, Acot13
